PHKA1 (Homo sapiens): relations recorded in curated interaction databases

PHKA1 interacts with ABHD14A (BioGRID) [PMID 33961781]; ACTR1B (BioGRID) [PMID 33961781]; AGO1 (BioGRID) [PMID 33961781]; AKT3 (BioGRID) [PMID 28514442, 33961781]; AMHR2 (BioGRID) [PMID 33961781]; ANAPC5 (BioGRID) [PMID 33961781]; ANKK1 (BioGRID) [PMID 33961781]; ANKS3 (BioGRID) [PMID 33961781]; AURKB (BioGRID) [PMID 26186194, 28514442, 31586073]; AURKC (BioGRID) [PMID 26186194, 28514442, 33961781]; BAG1 (BioGRID) [PMID 34428256]; BAP1 (BioGRID) [PMID 35446349]; BBS10 (BioGRID) [PMID 33961781]; BTBD1 (BioGRID) [PMID 33961781]; C1QTNF9 (IntAct/BioGRID) [PMID 26186194, 28514442, 33961781]; CALM1 (BioGRID) [PMID 33961781, 35271311]; CALM2 (BioGRID) [PMID 33961781, 35271311]; CALM3 (BioGRID) [PMID 33961781, 35271311]; CCDC117 (BioGRID) [PMID 26186194, 28514442, 33961781]; CDC37 (BioGRID) [PMID 33961781]; CDK13 (BioGRID) [PMID 26186194, 28514442, 33961781]; CDK15 (BioGRID) [PMID 26186194]; CDK7 (BioGRID) [PMID 26186194, 28514442, 33961781]; CDK9 (BioGRID) [PMID 26186194, 28514442, 33961781]; CDKL2 (BioGRID) [PMID 26186194, 28514442, 33961781].
PHKA1 interacts with CDKN1A (BioGRID) [PMID 23443559]; CELA3B (BioGRID) [PMID 33961781]; CEP57 (BioGRID) [PMID 23443559]; CHMP4C (BioGRID) [PMID 31586073]; CIT (BioGRID) [PMID 31586073]; CLUAP1 (BioGRID) [PMID 29615496]; COMTD1 (IntAct/BioGRID) [PMID 26186194, 28514442, 33961781]; CUL4A (BioGRID) [PMID 32235678]; CYP3A43 (BioGRID) [PMID 33961781]; DND1 (BioGRID) [PMID 33961781]; DTNA (BioGRID) [PMID 20111909]; DZANK1 (BioGRID) [PMID 33961781]; ECT2 (BioGRID) [PMID 31586073]; EYA2 (BioGRID) [PMID 27432908]; FAM24B (BioGRID) [PMID 33961781]; FGB (BioGRID) [PMID 28514442, 33961781]; FKBP3 (BioGRID) [PMID 33961781]; FOXA1 (BioGRID) [PMID 30572598]; FYN (BioGRID) [PMID 28514442, 33961781]; GEMIN4 (BioGRID) [PMID 33961781]; GTF2E2 (BioGRID) [PMID 33961781]; HERC2 (IntAct/BioGRID) [PMID 25476789, 29426014]; HSCB (IntAct/BioGRID) [PMID 28380382]; HSP90AA1 (BioGRID) [PMID 33961781]; HSP90AB1 (BioGRID) [PMID 33961781].
PHKA1 interacts with IL17D (BioGRID) [PMID 33961781]; IMPDH2 (BioGRID) [PMID 33961781]; KIF14 (BioGRID) [PMID 31586073]; KIF23 (BioGRID) [PMID 31586073]; KLK10 (BioGRID) [PMID 33961781]; LARP7 (BioGRID) [PMID 29845934]; LATS1 (BioGRID) [PMID 33961781]; LATS2 (BioGRID) [PMID 32707033]; LHFPL5 (BioGRID) [PMID 33961781]; LHPP (BioGRID) [PMID 33961781]; LIMK2 (BioGRID) [PMID 32707033]; LNPK (BioGRID) [PMID 35120648]; MAP2K2 (BioGRID) [PMID 28514442, 33961781]; MAP3K6 (BioGRID) [PMID 28514442, 33961781]; MEPCE (BioGRID) [PMID 29845934]; METTL14 (BioGRID) [PMID 36597993]; MOS (BioGRID) [PMID 33961781]; MPPED1 (IntAct/BioGRID) [PMID 26186194, 28514442, 33961781]; MRPL55 (BioGRID) [PMID 35831314]; NDUFA4L2 (BioGRID) [PMID 28514442, 33961781]; NT5DC1 (BioGRID) [PMID 26186194, 28514442, 33961781]; PAFAH1B1 (BioGRID) [PMID 22863883]; PALLD (BioGRID) [PMID 22939629]; PARD6B (IntAct/BioGRID) [PMID 26496610]; PFN1 (BioGRID) [PMID 34079125].
PHKA1 interacts with PHKA2 (BioGRID) [PMID 33961781]; PHKG2 (IntAct/BioGRID) [PMID 23455922, 26496610, 28514442, 32707033, 33961781, 35271311 and 1 more]; PIGK (BioGRID) [PMID 33961781]; PILRB (BioGRID) [PMID 33961781]; PINK1 (BioGRID) [PMID 33961781]; PKN3 (BioGRID) [PMID 33961781]; PLCG2 (BioGRID) [PMID 33961781]; PLEKHA4 (BioGRID) [PMID 31091453]; PNPLA5 (BioGRID) [PMID 28514442, 33961781]; PRC1 (BioGRID) [PMID 31586073]; PRICKLE3 (BioGRID) [PMID 28514442, 33961781]; PRKACA (HPRD) [PMID 2108025]; PRKACB (BioGRID) [PMID 33961781]; PRKAR1A (BioGRID) [PMID 22939629]; PSKH2 (BioGRID) [PMID 26186194, 28514442, 32707033, 33961781]; PTGES3 (BioGRID) [PMID 33961781]; PTPRT (IntAct/BioGRID) [PMID 27880917]; RAPGEF5 (BioGRID) [PMID 28514442, 33961781]; RBM7 (BioGRID) [PMID 33961781]; RDX (BioGRID) [PMID 33961781]; RECQL4 (BioGRID) [PMID 29229926]; RIPK4 (BioGRID) [PMID 26972000]; RNPC3 (BioGRID) [PMID 33961781]; RPL22 (BioGRID) [PMID 22939629]; RPL9 (BioGRID) [PMID 22939629].
PHKA1 interacts with RPL9P7 (BioGRID) [PMID 22939629]; RPL9P8 (BioGRID) [PMID 22939629]; RPS6KA4 (BioGRID) [PMID 33961781]; RPS6KA5 (BioGRID) [PMID 28514442]; SAP18 (BioGRID) [PMID 33961781]; SCARA3 (BioGRID) [PMID 33961781]; SGK2 (BioGRID) [PMID 33961781]; SGK3 (BioGRID) [PMID 33961781]; SGTA (BioGRID) [PMID 22939629]; SLC48A1 (BioGRID) [PMID 28514442]; SMG8 (BioGRID) [PMID 28514442, 33961781]; SMOC1 (BioGRID) [PMID 28514442]; SOD1 (IntAct/BioGRID) [PMID 28514442, 33961781]; SRMS (BioGRID) [PMID 33961781]; SSX3 (BioGRID) [PMID 33961781]; STAU1 (BioGRID) [PMID 29395067]; STIP1 (BioGRID) [PMID 28514442, 33961781]; STK11 (BioGRID) [PMID 28514442, 33961781]; STK32C (BioGRID) [PMID 26186194, 28514442, 33961781]; STK33 (BioGRID) [PMID 36736316]; STK35 (BioGRID) [PMID 28514442, 33961781]; TATDN1 (BioGRID) [PMID 22863883]; TEAD2 (BioGRID) [PMID 33961781]; TFCP2 (BioGRID) [PMID 31501420]; TIPARP (BioGRID) [PMID 35439318].
PHKA1 interacts with TMOD4 (BioGRID) [PMID 28514442, 33961781]; TP53TG5 (BioGRID) [PMID 33961781]; TPTE (BioGRID) [PMID 28675297]; TRABD (BioGRID) [PMID 26186194, 28514442, 33961781]; TRIM41 (BioGRID) [PMID 33961781]; TRIM67 (BioGRID) [PMID 36215168]; TSSK6 (BioGRID) [PMID 33961781]; TTC9C (BioGRID) [PMID 33961781]; TUBGCP2 (BioGRID) [PMID 23443559]; TUBGCP4 (IntAct/BioGRID) [PMID 32296183]; TULP3 (BioGRID) [PMID 33187986]; UBE2D2 (BioGRID) [PMID 22939629]; UNC45B (BioGRID) [PMID 33961781]; VAC14 (BioGRID) [PMID 22939629]; VIRMA (BioGRID) [PMID 29507755]; VPS33A (BioGRID) [PMID 29778605]; WDR47 (BioGRID) [PMID 33961781]; YAP1 (BioGRID) [PMID 31501420]; YES1 (BioGRID) [PMID 28514442, 33961781]; ZFAND2A (BioGRID) [PMID 33961781]; ZNF843 (BioGRID) [PMID 33961781]; ZRANB1 (BioGRID) [PMID 33853758].
PHKA1 is in a complex with CALM1 (CORUM) [PMID 22964223]; CALM2 (CORUM) [PMID 22964223]; CALM3 (CORUM) [PMID 22964223]; PHKB (CORUM) [PMID 22964223]; PHKG1 (CORUM) [PMID 22964223].